# AML193

Organism: Homo sapiens
Source: Harmonizome dataset CCLE Cell Line Gene Mutation Profiles
Set type: cell line
Association: gene-cell line associations by mutation of gene in cell line
Measurement: gene mutation by hybrid capture sequencing

Genes (81):
- BTRC (beta-transducin repeat containing E3 ubiquitin protein ligase)
- CILK1 (ciliogenesis associated kinase 1)
- NFATC1 (nuclear factor of activated T cells 1)
- BCL3 (BCL3 transcription coactivator)
- MYLK (myosin light chain kinase)
- ADAMTSL3 (ADAMTS like 3)
- NCOA3 (nuclear receptor coactivator 3)
- ADAM28 (ADAM metallopeptidase domain 28)
- ADAMTS20 (ADAM metallopeptidase with thrombospondin type 1 motif 20)
- CEP43 (centrosomal protein 43)
- WDHD1 (WD repeat and HMG-box DNA binding protein 1)
- FSCB (fibrous sheath CABYR binding protein)
- NUP214 (nucleoporin 214)
- AKAP12 (A-kinase anchoring protein 12)
- LRP1B (LDL receptor related protein 1B)
- TP63 (tumor protein p63)
- FN1 (fibronectin 1)
- GRB2 (growth factor receptor bound protein 2)
- ACACA (acetyl-CoA carboxylase alpha)
- GUCY2C (guanylate cyclase 2C)
- PDGFB (platelet derived growth factor subunit B)
- NLRP6 (NLR family pyrin domain containing 6)
- MLLT6 (MLLT6, PHD finger containing)
- NCAM1 (neural cell adhesion molecule 1)
- RECQL4 (RecQ like helicase 4)
- NF1 (neurofibromin 1)
- TP53 (tumor protein p53)
- ADAM12 (ADAM metallopeptidase domain 12)
- ILK (integrin linked kinase)
- ITGA5 (integrin subunit alpha 5)
- GRIA3 (glutamate ionotropic receptor AMPA type subunit 3)
- MAF (MAF bZIP transcription factor)
- NPR1 (natriuretic peptide receptor 1)
- ETV6 (ETS variant transcription factor 6)
- ETV1 (ETS variant transcription factor 1)
- TEC (tec protein tyrosine kinase)
- ROBO1 (roundabout guidance receptor 1)
- GTSE1 (G2 and S-phase expressed 1)
- NRAS (NRAS proto-oncogene, GTPase)
- MED13L (mediator complex subunit 13L)
- ERBB2 (erb-b2 receptor tyrosine kinase 2)
- BCR (BCR activator of RhoGEF and GTPase)
- FLNB (filamin B)
- TSSK4 (testis specific serine kinase 4)
- ADGRG4 (adhesion G protein-coupled receptor G4)
- EDN1 (endothelin 1)
- CREBBP (CREB binding lysine acetyltransferase)
- FKBP1A (FKBP prolyl isomerase 1A)
- VEGFC (vascular endothelial growth factor C)
- PSIP1 (PC4 and SRSF1 interacting protein 1)
- MAP3K1 (mitogen-activated protein kinase kinase kinase 1)
- PSMA4 (proteasome 20S subunit alpha 4)
- FOXP1 (forkhead box P1)
- FLI1 (Fli-1 proto-oncogene, ETS transcription factor)
- EPHB6 (EPH receptor B6)
- CNTN6 (contactin 6)
- CACNB2 (calcium voltage-gated channel auxiliary subunit beta 2)
- C1QTNF12 (C1q and TNF related 12)
- CLTCL1 (clathrin heavy chain like 1)
- MAP2K1 (mitogen-activated protein kinase kinase 1)
- ZMYM2 (zinc finger MYM-type containing 2)
- NR1H2 (nuclear receptor subfamily 1 group H member 2)
- STK31 (serine/threonine kinase 31)
- TLR3 (toll like receptor 3)
- PCDH15 (protocadherin related 15)
- MKRN3 (makorin ring finger protein 3)
- MAP3K14 (mitogen-activated protein kinase kinase kinase 14)
- STAG3 (STAG3 cohesin complex component)
- MLLT3 (MLLT3 super elongation complex subunit)
- SP1 (Sp1 transcription factor)
- TTBK1 (tau tubulin kinase 1)
- IKZF3 (IKAROS family zinc finger 3)
- PIK3C2G (phosphatidylinositol-4-phosphate 3-kinase catalytic subunit type 2 gamma)
- CIT (citron rho-interacting serine/threonine kinase)
- MAML3 (mastermind like transcriptional coactivator 3)
- TOPBP1 (DNA topoisomerase II binding protein 1)
- ITPR2 (inositol 1,4,5-trisphosphate receptor type 2)
- EIF2AK3 (eukaryotic translation initiation factor 2 alpha kinase 3)
- PRKDC (protein kinase, DNA-activated, catalytic subunit)
- CHRNA5 (cholinergic receptor nicotinic alpha 5 subunit)
- PAX3 (paired box 3)
